Organism: Homo sapiens
Source: singleCellBase
Tissue: Spleen

Markers, PMID 29808007 (5):
- CD3E (CD3 epsilon subunit of T-cell receptor complex)
- CD3G (CD3 gamma subunit of T-cell receptor complex)
- CD3D (CD3 delta subunit of T-cell receptor complex)
- CD27 (CD27 molecule)
- CD28 (CD28 molecule)

Markers, PMID 31892341 (3):
GNLY GZMB PRF1

Markers, PMID 31892341 (2):
- FCGR3A (Fc gamma receptor IIIa)
- TRGV2 (T cell receptor gamma variable 2)

Markers, PMID 31892341 (1):
LEF1

Markers, PMID 31892341 (2):
IL2RA FOXP3

Markers, PMID 31924477 (2):
NFIL3 KLRG1

Markers, PMID 31892341 (3):
- CD3E (CD3 epsilon subunit of T-cell receptor complex)
- CD4 (CD4 molecule)
- CD8A (CD8 subunit alpha)

Cell type: T cells, Spleen
Subtypes: Cytotoxic T cells; Gamma delta T cells; Naive T cells; Regulatory T cells (Treg); CD4_CD8 T cells
Papers: Monocyte-derived IL-1 and IL-6 are differentially required for cytokine-release syndrome and neurotoxicity due to CAR T cells | scRNA-seq assessment of the Human lung, spleen, and esophagus tissue stability after cold preservation | Precursors for Nonlymphoid-Tissue Treg Cells Reside in Secondary Lymphoid Organs and Are Programmed by the Transcription Factor BATF
